Set: Ebox
Species: Homo sapiens
Database: Harmonizome dataset MotifMap Predicted Transcription Factor Targets
Set type: transcription factor
Association: target gene-transcription factor associations predicted using known transcription factor binding site motifs
Measurement: association by computational motif search

Genes (46):
- AMDHD2 (amidohydrolase domain containing 2)
- ATP6V0B (ATPase H+ transporting V0 subunit b)
- ATP6V0E1 (ATPase H+ transporting V0 subunit e1)
- B3GNT9 (UDP-GlcNAc:betaGal beta-1,3-N-acetylglucosaminyltransferase 9)
- CEP57 (centrosomal protein 57)
- CGN (cingulin)
- COPS7A (COP9 signalosome subunit 7A)
- DLG1-AS1 (DLG1 antisense RNA 1)
- FOXD3 (forkhead box D3)
- GK (glycerol kinase)
- HMGN2 (high mobility group nucleosomal binding domain 2)
- HMOX1 (heme oxygenase 1)
- HOXB8 (homeobox B8)
- HOXC13 (homeobox C13)
- KAT5 (lysine acetyltransferase 5)
- KDR (kinase insert domain receptor)
- LOC283692
- MAPKAPK3 (MAPK activated protein kinase 3)
- MAPRE2 (microtubule associated protein RP/EB family member 2)
- MLX (MAX dimerization protein MLX)
- MTDH (metadherin)
- MVB12B (multivesicular body subunit 12B)
- PHF20 (PHD finger protein 20)
- PLEKHG2 (pleckstrin homology and RhoGEF domain containing G2)
- RBBP6 (RB binding protein 6, ubiquitin ligase)
- RHOA (ras homolog family member A)
- RPA1 (replication protein A1)
- SASH3 (SAM and SH3 domain containing 3)
- SC5D (sterol-C5-desaturase)
- SEC11C (SEC11 homolog C, signal peptidase complex subunit)
- SIRAL1 (SIR2 antiphage like 1)
- SIRT1 (sirtuin 1)
- SNAP29 (synaptosome associated protein 29)
- SOCS5 (suppressor of cytokine signaling 5)
- TAF6L (TATA-box binding protein associated factor 6 like)
- TEF (TEF transcription factor, PAR bZIP family member)
- THRAP3 (thyroid hormone receptor associated protein 3)
- TMEM108 (transmembrane protein 108)
- TOGARAM1 (TOG array regulator of axonemal microtubules 1)
- TRIP6 (thyroid hormone receptor interactor 6)
- TXLNG (taxilin gamma)
- UBXN1 (UBX domain protein 1)
- UTP20 (UTP20 small subunit processome component)
- YBX1 (Y-box binding protein 1)
- ZNF292 (zinc finger protein 292)
- ZNF653 (zinc finger protein 653)
